GO term: pyridine-containing compound metabolic process
Species: Danio rerio
Database: Gene Ontology annotations
Description: The chemical reactions and pathways involving a pyridine-containing compound, i.e. any compound that contains pyridine or a formal derivative thereof.
Identifier: GO:0072524
Synonyms: pyridine and derivative metabolic process; pyridine-containing compound metabolism
Parent terms: is a metabolic process
Child terms with annotated genes: vitamin B6 metabolic process (4); nicotinamide nucleotide metabolic process (54); quinolinate metabolic process (3); pyridine-containing compound biosynthetic process (19); pyridine-containing compound catabolic process (25)
Aspect: biological process
Evidence codes: IEA electronic annotation

Genes annotated directly (1):
- nmrk2 (nicotinamide riboside kinase 2): involved in, IEA

Further genes annotated to more specific terms (58):
adpgk2, afmid, aldob, aldoca, aldocb, alpl, aspdh, becn1, eno1a, eno4, g6pd, gapdh, gck, gpia, gpib, h6pd, haao, hkdc1, insra, kmo, kynu, mdh1aa, mdh1b, nadk2, nampt1,
nampt2, nampt3.1, nampt3.2, nampt4.1, naprt, naxd, naxe, nmnat1, nmnat2, nmnat3, nudt17, pdxka, pdxkb, pfkla, pfklb, pfkmb, pfkpa, pfkpb, pgam1b, pgd, pgls, pkma, pkmb, pnp6, pnpo,
sarm1, shpk, slc25a13, slc25a22a, slc25a22b, tkta, tpi1a, tpi1b
